Organism: Homo sapiens
Source: Harmonizome dataset GeneRIF Biological Term Annotations
Set type: biological term
Association: gene-biological term associations from literature-supported statements describing functions of genes
Measurement: association by literature curation

Genes (17):
NPPB, EGFR, CYP2E1, CARTPT, CRP, HJV, AQP9, SPAST, HSD3B1, CYP2C8, IL6, FBN1, ERBB2, AQP3, CYP3A5, SOD1, OLR1

Gene set: descending
